# hair cycle process

Organism: Canis lupus familiaris
Source: Gene Ontology annotations
Aspect: biological process
Evidence codes: IEA electronic annotation

A multicellular organismal process involved in the cyclical phases of growth (anagen), regression (catagen), quiescence (telogen), and shedding (exogen) in the life of a hair; one of the collection or mass of filaments growing from the skin of an animal, and forming a covering for a part of the head or for any part or the whole of the body.

Genes annotated directly (1):
- SOX18 (SRY-box transcription factor 18): involved in, IEA

Further genes annotated to more specific terms (15):
- ALX4 (ALX homeobox 4)
- BCL2 (BCL2 apoptosis regulator)
- DLX3 (distal-less homeobox 3)
- FOXI3 (forkhead box I3)
- FZD3 (frizzled class receptor 3)
- HDAC1 (histone deacetylase 1)
- INHBA (inhibin subunit beta A)
- KRT25 (keratin 25)
- KRT27 (keratin 27)
- KRT28 (keratin 28)
- PLA2G10 (phospholipase A2 group X)
- RHBDF2 (rhomboid 5 homolog 2)
- SOX9 (SRY-box transcription factor 9)
- TGFB2 (transforming growth factor beta 2)
- WNT10A (Wnt family member 10A)

Identifier: GO:0022405
Parent terms: is a molting cycle process; part of hair cycle
Child terms with annotated genes: hair follicle development (15); hair follicle morphogenesis (9)
